lch1 neuron
Drosophila melanogaster, Alliance of Genome Resources curated wild-type expression

Sensory neuron that innervates the monoscolopidial chordotonal organ lch1 of the lateral cluster in a larval segment.

Identifier: FBbt:00100032
Parent terms: is a larval segmental nerve sensory neuron
Child terms with annotated genes: abdominal lch1 neuron (4)

Genes expressed here (4):
- Root (Rootletin): (late embryonic stage, immunohistochemistry) PMID:26483560
- iav (inactive): (third instar larval stage, in situ reporter) PMID:24204935
- Rfx (Rfx): (embryonic stage 15, RNA in situ) PMID:10767550; (embryonic stage 14, RNA in situ) PMID:10767550; 1 more
- nompC (no mechanoreceptor potential C): (third instar larval stage, in situ reporter) PMID:24204935

Further genes annotated to more specific terms (2):
IFT46 Oseg2
